resistance to chemicals: increased (dimethyl sulfoxide)
Saccharomyces cerevisiae S288C, Saccharomyces Genome Database phenotype annotations

Parent terms: is a resistance to chemicals: increased

Genes whose perturbation gives this phenotype (44):
- BCH2 (Bch2p): null, systematic mutation set PMID:23157175
- BIM1 (microtubule-binding protein BIM1): reduction of function, systematic mutation set PMID:34663920
- CDC40 (Cdc40p): reduction of function, systematic mutation set PMID:34663920
- ECM15 (Ecm15p): null, systematic mutation set PMID:23157175
- ECM22 (Ecm22p): reduction of function, systematic mutation set PMID:34663920
- ERG6 (sterol 24-C-methyltransferase): reduction of function, systematic mutation set PMID:34663920
- GCN5 (histone acetyltransferase GCN5): reduction of function, systematic mutation set PMID:34663920
- GLK1 (glucokinase): null, systematic mutation set PMID:23157175
- GLO3 (ADP-ribosylation factor GTPase-activating protein): reduction of function, systematic mutation set PMID:34663920
- GSF2 (Gsf2p): null, systematic mutation set PMID:23157175
- HMG1 (hydroxymethylglutaryl-CoA reductase (NADPH) HMG1): reduction of function, systematic mutation set PMID:34663920
- HMG2 (hydroxymethylglutaryl-CoA reductase (NADPH) HMG2): reduction of function, systematic mutation set PMID:34663920
- HSP82 (Hsp90 family chaperone HSP82): reduction of function, systematic mutation set PMID:34663920
- LOC1 (Loc1p): null, systematic mutation set PMID:23157175
- LSP1 (lipid-binding protein LSP1): reduction of function, systematic mutation set PMID:34663920
- MDJ1 (Mdj1p): null, systematic mutation set PMID:23157175
- MYO5 (myosin 5): reduction of function, systematic mutation set PMID:34663920
- NSR1 (Nsr1p): null, systematic mutation set PMID:23157175
- PDA1 (pyruvate dehydrogenase (acetyl-transferring) subunit E1 alpha): reduction of function, systematic mutation set PMID:34663920
- PDR1 (drug-responsive transcription factor PDR1): unspecified, classical genetics PMID:23523622
- PDR10 (ATP-binding cassette multidrug transporter PDR10): overexpression, classical genetics PMID:23523622
- PHO23 (Pho23p): reduction of function, systematic mutation set PMID:34663920
- PIL1 (lipid-binding protein PIL1): reduction of function, systematic mutation set PMID:34663920
- PIN4 (Pin4p): null, systematic mutation set PMID:23157175
- PIR1 (beta-1,3-glucan linked protein): overexpression, classical genetics PMID:23523622
- PRY3 (Pry3p): overexpression, classical genetics PMID:23523622
- PTK2 (protein kinase PTK2): reduction of function, systematic mutation set PMID:34663920
- RAD55 (putative DNA-dependent ATPase RAD55): reduction of function, systematic mutation set PMID:34663920
- RIM15 (protein kinase RIM15): reduction of function, systematic mutation set PMID:34663920
- RPA34 (DNA-directed RNA polymerase I subunit RPA34): reduction of function, systematic mutation set PMID:34663920
- RPA43 (DNA-directed RNA polymerase I subunit RPA43): reduction of function, systematic mutation set PMID:34663920
- RPC53 (DNA-directed RNA polymerase III subunit C53): reduction of function, systematic mutation set PMID:34663920
- SAT4 (serine/threonine protein kinase SAT4): reduction of function, systematic mutation set PMID:34663920
- SCH9 (serine/threonine protein kinase SCH9): reduction of function, systematic mutation set PMID:34663920
- SHP1 (protein phosphatase regulator SHP1): reduction of function, systematic mutation set PMID:34663920
- SIC1 (cyclin-dependent protein serine/threonine kinase inhibiting protein SIC1): reduction of function, systematic mutation set PMID:34663920
- SKY1 (serine/threonine protein kinase SKY1): reduction of function, systematic mutation set PMID:34663920
- SLA1 (cytoskeletal protein-binding protein SLA1): reduction of function, systematic mutation set PMID:34663920
- SNQ2 (ATP-binding cassette transporter SNQ2): overexpression, classical genetics PMID:23523622
- TMA19 (Tma19p): reduction of function, systematic mutation set PMID:34663920
- UPS1 (Ups1p): null, systematic mutation set PMID:23157175
- VPS74 (Vps74p): reduction of function, systematic mutation set PMID:34663920
- WSC3 (Wsc3p): overexpression, classical genetics PMID:23523622
- YNL190W (uncharacterized protein): overexpression, classical genetics PMID:23523622
